Gene set: mammary epithelial cell
Species: Homo sapiens
Database: Harmonizome dataset TISSUES Text-mining Tissue Protein Expression Evidence Scores
Set type: tissue
Association: protein-tissue associations from automated text-mining of biomedical literature
Measurement: association by text-mining

Genes (956):
CSN2, CSN1S1, LALBA, ERBB2, STAT5A, CCND1, ESR1, PRL, CDH1, BRCA1, INS, AKT1, PRLR, PGR, TGFB1, TP53, CEBPD, IGF1, JAK2, LTF, EGFR, ERBB3, HRAS, AREG, STAT3,
STAT5B, ERBB4, SMAD2, GPAT4, MFGE8, CDKN1A, ACACA, FN1, ELF5, PLIN2, CEBPB, IGFBP3, FASN, MMP3, SLC2A12, PTK6, FABP3, SRC, NMU, SERPINB1, CD44, CDK2, SREBF1, NR3C1, CSN3,
ID2, MTOR, ZEB1, MTA3, PTHLH, RAC3, TGFBR2, S100A7, ZEB2, ID1, BAX, RAC1, ZHX2, PTEN, KRT8, ILK, NOTCH4, CASP3, IGFBP5, GRB2, IRS1, KRT14, BTN1A1, TF, SLC2A8,
PDPK1, ETV4, TJP1, MYC, HNF4A, CDK4, SMYD4, ZNF668, TGM7, CD24, TMEM37, SND1, PEAK1, BCL2L11, MDM2, PLAU, TAS2R20, FGF1, TNC, SMAD3, GAS1, SCD, MUC1, HGF, PPARG,
ARHGAP5, NOG, RSPO2, WNT3A, CAV1, WNT1, KRT18, PRG1, IER3, FOXQ1, CDH2, STAT1, HILPDA, JUN, SGK1, PTPN12, CD36, ING1, PTPN11, CASD1, CDC42, LEP, CDKN1B, TLK2, PIN1,
GAB2, NOTCH1, CDKN2A, UXT, CRIPTO, MAGI1, PTGS2, MMP2, TLE4, SMARCD3, CPEB1, SDC1, FOS, JMJD7-PLA2G4B, PLA2G4B, KRT5, BECN1, TGFBR1, TICAM2, MAGED2, PTPRD, VAV2, CCN6, TNF, SLC2A1,
ESPL1, KLK10, LRP5, POU2F1, PCNA, PLG, DGAT1, SLC39A11, EIF4EBP1, ELF3, GJB2, PIK3CA, DDR1, AHR, EIF3E, FGFR1, WNT5A, SFRP1, SNCG, ZNF350, GH1, SCARB2, INSIG1, PIGR, MAPK3,
DAB2, TERT, IGF1R, CXCL3, MED30, RHOU, OSGIN1, TNS1, MET, IL6, CASP8, INSR, ATP2B2, TRIO, BCL2L1, CLU, FGF2, FBXO10, TLR2, SAA1, TLR4, TAS2R10, PTPN23, YY1, BIRC5,
SOCS3, GATA3, ARFGAP2, BRCA2, CBX6, TBX3, ST14, OVOL2, MMP14, MAPK15, ITGB3, TGM2, TFAP2A, RPS21, USP32, CXCL8, ACTR1A, SLC29A3, TSEN2, CDC25A, LEPR, SLC30A2, SPP1, CASR, GHR,
AEBP1, PIAS4, TGM3, ITGB4, S100A12, CTSD, EREG, H3-7, DDIT3, H3-3A, H3-3B, ANKRD42, BCL2, LRP6, INTS1, VDR, CSF1R, SCARB1, HTATIP2, SERPINB5, LATS2, ERRFI1, DEAF1, CLDN4, SLC27A6,
IGF2, RB1, MMP9, IGFBP2, GAB1, PAK1, SYK, ESR2, LAMTOR3, GALNT6, IL1B, TWIST1, TGFB3, MAD1L1, ZNF217, NPTN, RPS6KB1, TNFSF10, ZFYVE9, RSPO1, TGOLN2, MAPK8, SERPINE1, MUC4, JUND,
CITED4, NOTCH2NLA, ARHGAP44, HECW1, NOTCH2, RPS6, CREBBP, PNCK, ALB, TRAF4, GC, NPM3, GSK3B, CCNB1, AMFR, LOX, WWTR1, PHF19, CDK6, SDC2, PAK4, MSI1, KMT5B, LTB4R2, MERTK,
FGFBP2, BTG2, SLC31A1, BMF, SELENOS, WIPF1, ATF4, ATP2C2, CYP1B1, PARD6A, BMI1, PLIN3, HOXA1, TSC22D1, CLDN3, ARHGEF11, TDRD6, SMAD4, FGF7, SAA2, EPHA2, SLC30A4, HUNK, CYP27B1, WNT9B,
DKK3, DVL3, PSMA5, ESRRG, GPAM, AKT3, BLCAP, BTC, EIF2S1, CTNNB1, NEK2, STK11, TRPS1, PNPLA2, TJP3, IGSF5, FGF3, TNFSF11, DLX2, HERPUD1, ALDH1A3, PIAS3, LNX1, KRT19, USP28,
PTK2, PLIN1, GJA1, CD151, SEPTIN9, TGFB2, LIMD1, EIF2AK3, GNAS, CELF1, ERLIN2, BUB1B, PTPN14, KMT5C, DAG1, PHYH, SLC39A7, TAP1, DNMT1, CA6, RPL9, RARS1, NEDD9, IRS2, SNAI3,
BIRC2, RUNX2, TPH1, MRTFA, ITGB8, CENPH, PRKN, WNT2, LMO4, SFRP2, SMO, ITGB6, PTPN3, FNDC3B, BCL2A1, SMARCA4, ERBIN, PXN, DCP2, SMAD5, NR1H3, TRIM16, MED1, TIMP1, CCN2,
OSM, NID1, PSMC6, RSU1, SLC25A14, SLC39A5, CCN5, AKT2, MSX2, DEFA5, TRPM6, NDST1, BARD1, PKN1, ADAM17, ALDH1A1, ITGB7, SFN, CYP1A1, MT1A, OSMR, EIF2B2, CHKB, CLDN9, MMP12,
LAMA3, ZNF703, SRGAP2, SULT1E1, CKS1B, PIAS1, CHRFAM7A, UGCG, SIX1, IGFBP6, RNMT, ORAI1, XIAP, PAWR, HDAC1, RLIM, KLF4, THRSP, SUMO3, LEF1, PARD6B, EYA3, MAPK1, GEN1, RNF41,
MAGT1, MEMO1, CSH1, ELOVL6, ITGB1, OCLN, ATF3, FOXA1, PRDX1, ACSS2, GAPDH, MUCL1, S100A4, TACC2, FABP4, ATM, STAT6, NOTCH3, RBP1, PTPN1, PARVB, RAD21, CSH2, FOXC1, INPP4B,
ACIN1, MAPK14, SUMO2, NOD1, SUZ12, KDM4B, ST6GALNAC2, STMN1, CCNA2, TBX2, IRF6, ARHGAP35, WNT3, BIN1, AXIN2, SPINT1, ITPKA, KRT6B, SPRR2A, KDM5B, HMGA2, CCND2, IQGAP1, SACK1B, HNMT,
ZC3HAV1L, NME1-NME2, SIPA1L1, NME2, TCIM, LTBP4, ARSH, CDC25C, SACK1C, SACK1E, SACK1D, FBXL14, CCNH, MCM7, CHKA, EIF3A, GALNT17, FGFR2, AKR1C1, GMNN, WNT7B, ETS1, SEPTIN11, AKIP1, FBXO22,
TAFA4, P4HA2, CSF2RB, EPB41L5, MCM2, PHF3, CALML5, UQCRC2, BIRC3, ESRP2, EHF, KIF14, SNIP1, SACK1A, DUSP3, RPL29, METTL9, RTKN, TTK, GPR161, RCN2, SEPTIN5, PCNT, ARHGAP31, DAXX,
FOSL1, EPSTI1, UBE3A, MNDA, CASP9, RHOB, GSN, PTPA, CCN4, TOPORS, AKR1C2, PTH1R, H2AX, ANXA5, LSM1, CAPN11, CDC7, CUL4A, GADD45A, TAFA1, PLEKHG5, CRABP2, ETS2, HGFAC, COL12A1,
MTG1, TCN1, TAB1, VRK1, CTNNAL1, SULT1C4, PHB1, RFLNB, TINF2, CCNE1, ATP1A1-AS1, RBFOX2, SDHB, MGAT4B, SERTAD3, ZNF143, CDKN1C, PGM5, KLF8, MICU1, TPK1, IGFBP7, CCNA1, EIF4E, COL8A1,
ARSB, BCL2L2, LRPAP1, CDK1, TMX2, CALM3, CALM2, CYP2S1, STX8, CALM1, EZH2, FOXC2, TFG, SMAD7, GPER1, SORBS2, AJUBA, DDIT4L, CARD17P, STS, CHST11, REST, CHFR, AKR1B10, CHMP1A,
CENPF, TSPAN2, RPL27, PARP1, RALA, BAP1, FAIM2, RAB11FIP1, ZNF146, PLK1, SKIL, FAM3C, PES1, IFNA13, TADA3, ADGRG2, RAP1GAP, NRARP, SEC62, EEF1B2, MAP1LC3B, LGALS7B, MCRIP2, BRAP, PFDN4,
XDH, LTBP3, CDC6, ATP5PO, LTBP2, SQSTM1, ALDH3A1, SNX9, ABI3, TDH, CEP55, NDUFS3, RARB, YES1, SMG1, DES, MAD2L1P1, KNL1, KHDRBS1, PYGO2, CUL1, DDX3X, MIR130B, GPN3, SNAI2,
LCTL, BMPR2, STX6, GREM1, RASD1, UNC13B, EPCAM, EMP3, CSK, NDRG1, PCBP2, STN1, GRHL2, SKP2, SOX4, TNFRSF10D, SRF, ACVR1, UIMC1, CBX7, TNFRSF10C, PDGFD, MMP10, SOCS6, CLSPN,
EMSY, MAD2L1, SENP1, ACTA2, EPOR, AKAP4, CD177, BAG4, CDK7, PPP2CA, MMP7, DVL1, RARG, MYLK3, FOXP2, CDC45, MT1H, PRDM1, MAGEA12, KRT17, HBEGF, SLC30A1, IRF1, ST8SIA1, OXTR,
RIN1, NUMA1, RPA2, SRGAP3, ZNFX1, SNAI1, XRCC6, CHEK1, BMP1, ADAM12, ESRP1, SLC6A20, VCL, RPL19, EEF1A1P6, ACVR2A, MAP2K3, GPRC5A, VAMP3, EPHB4, SUMO1, CUBN, WNT9A, CASP7, CYFIP2,
NDUFAB1, WASH6P, GJB5, AKR1C3, MAP4, KAT7, MGAT3, MYOCD, GLB1, POLD3, SRD5A1, ITGB5, COL4A2, CDIPT, PRDX2, CPEB2, OSR2, GPR4, RUNX3, IKBKE, ISLR, VEGFA, SRSF6, GALNS, HSD3B2,
GPR68, SOCS1, FRS2, AKR1B1, PPP6C, PPP5C, PPP3CC, S100A6, PPP2CB, TRAF2, NCOA2, CTNND1, PPEF1, ITGA1, COX7C, PPP1CB, TXNIP, CNTN5, TBX18, SNAP23, PARVA, PPP3CB, PPP1CC, CASP4, DEK,
E2F5, GTF2I, FGF4, PPP3CA, TXN2, MTA1, TACSTD2, SATB1, IDS, PPP4C, SRD5A2, LGALS7, PPP1CA, SKI, BMP5, MKI67, CAMK2B, LIG1, ZYX, CCN1, LPAR2, AK6, FEN1, CIB1, MDH2,
PTTG1, HTRA1, MDH1, SLC25A16, PRDX6, MYLK, CTSS, ARHGAP1, ACKR5, RSPO3, CDH11, ACVR1B, MCRS1, VCP, BBS9, SP1, LOXL2, FSCN3, BCAS1, LRRK2, RELA, FSCN2, FDFT1, DHRS4, KCNA2,
WNT6, KEAP1, TRIM22, P2RY2, SOD2, CISH, ARSA, SUGP1, ALCAM, RAD17, TRAF3, EGLN1, MAN2C1, ITPR3, MIR221, KCNA5, YBX1, TCN2, TAS2R38, SULT1A2, MYL6, DIAPH3, EGR1, FERMT1, KCNA1,
LYPLA1, SULT2B1, CASP2, HOXB7, EBF2, FGFR4, WNT16, RFC3, AHNAK, SCNN1A, TRIM27, CR1, PKD1P6, RXRB, SPRR1B, HEY1, SLC6A14, CAMK2G, LRP1B, POT1, MAGED1, PCDH10, AK5, USP2, NUP88,
ROCK1, DLL3, RAC2, EEF1A1, SKP1, FAT4, TFAP2C, PRKD1, SLC19A2, CXCL11, MIRLET7C, PLA2R1, FXYD3, EPHB2, INCENP, ECT2, MIR10A, S100A8, MMP25, PRKAR2B, FZD10, MGAT5, DGKZ, MAML1, SMURF2,
MMP13, CTSC, SRRM1, BMP4, KAT5, PADI2, PLEKHB1, HAS2, DLX4, CAV2, TXN, RASA1, BMPR1A, RAPH1, CEL, TLN1, HPRT1, FAP, FGFBP1, WEE1, MIR27B, RBPJ, RDH5, FZD9, EPB41,
MIR93, IRX2, MAPT, CRK, CAPN2, WNT8B
